Organism: Mus musculus
Source: singleCellBase
Tissue: Retina

Markers, PMID 31843893 (6):
- Bcl6 (B cell leukemia/lymphoma 6)
- Cd4 (CD4 antigen)
- Cd40lg (CD40 ligand)
- Cxcr5 (C-X-C motif chemokine receptor 5)
- Il21 (interleukin 21)
- Il4 (interleukin 4)

Markers, PMID 31843893 (3):
Bcl6, Cd4, Cxcr5

Markers, PMID 31843893 (6):
- Cd4 (CD4 antigen)
- Cxcr6 (C-X-C motif chemokine receptor 6)
- Ifng (interferon gamma)
- Stat4 (signal transducer and activator of transcription 4)
- Tbx21 (T-box 21)
- Tnf (tumor necrosis factor)

Markers, PMID 31843893 (4):
Cd4 Cxcr6 Ifng T-bet

Markers, PMID 31843893 (5):
Cd4, Il17a, Il17f, Rorc, Stat3

Markers, PMID 31843893 (3):
Cd4 Cd247 S1pr1

Markers, PMID 31843893 (3):
- Il10 (interleukin 10)
- Cd4 (CD4 antigen)
- Foxp3 (forkhead box P3)

Markers, PMID 31843893 (5):
Tgfb1, Il2ra, Il10, Cd4, Foxp3

Markers, PMID 31843893 (8):
- Cd3d (CD3 antigen, delta polypeptide)
- Cd3e (CD3 antigen, epsilon polypeptide)
- Cd3g (CD3 antigen, gamma polypeptide)
- Cd4 (CD4 antigen)
- Cd8a (CD8 subunit alpha)
- Cd8b1 (CD8 subunit beta 1)
- Foxp3 (forkhead box P3)
- Il2 (interleukin 2)

Cell type: T cells, Retina
Subtypes: T follicular helper cells; T helper 1 cells; T helper 17 cells; Effector T cells; Regulatory T cells (Treg)
Papers: Comprehensive analysis of a Mouse model of spontaneous uveoretinitis using single-cell RNA sequencing
